oxidoreductase activity, acting on metal ions
Bos taurus, Gene Ontology annotations

Catalysis of an oxidation-reduction in which the oxidation state of metal ion is altered.

Identifier: GO:0016722
Parent terms: is a oxidoreductase activity
Child terms with annotated genes: oxidoreductase activity, acting on metal ions, NAD or NADP as acceptor (4); oxidoreductase activity, acting on metal ions, oxygen as acceptor (8); transmembrane ascorbate ferrireductase activity (5)
Aspect: molecular function
Evidence codes: IBA biological aspect of ancestor; ISS sequence or structural similarity

Genes annotated directly (1):
- FRRS1 (ferric chelate reductase 1): enables, ISS (has input iron(3+)); IBA

Further genes annotated to more specific terms (17):
A0A3Q1NGZ9, CP, CYB561, CYB561A3, CYB561D1, CYB561D2, CYBRD1, F1MUL1, FTH1, FTMT, FXN, HEPH, HEPHL1, MMACHC, MTRR, STEAP3, STEAP4
